# collagen trimer

Organism: Bos taurus
Source: Gene Ontology annotations
Aspect: cellular component
Evidence codes: IEA electronic annotation

A protein complex consisting of three collagen chains assembled into a left-handed triple helix. These trimers typically assemble into higher order structures.

Genes annotated directly: part of, IEA (10):
COL1A1, COL2A1, COL4A1, COL4A2, COL4A3, COL4A4, COL4A5, COL4A6, COL5A1, COL5A2

Further genes annotated to more specific terms (17):
COL10A1, COL11A1, COL11A2, COL19A1, COL1A2, COL20A1, COL21A1, COL27A1, COL5A3, COL6A1, COL6A2, COL6A3, COL6A5, COL6A6, COL9A1, COL9A2, COL9A3

Identifier: GO:0005581
Parent terms: is a protein-containing complex
Child terms with annotated genes: fibrillar collagen trimer (8); FACIT collagen trimer (4); transmembrane collagen trimer (1); network-forming collagen trimer (6); von-Willerbrand-factor-A-domain-rich collagen trimer (6); collagen type XIX trimer (1)
